Organism: Macaca mulatta
Source: Gene Ontology annotations
Aspect: molecular function
Evidence codes: IEA electronic annotation

Genes annotated directly (1):
- SEPSECS (Sep (O-phosphoserine) tRNA:Sec (selenocysteine) tRNA synthase): enables, IEA

GO term: O-phosphoseryl-tRNA(Sec) selenium transferase activity
Catalysis of the reaction: O-phospho-L-seryl-tRNA(Sec) + selenophosphate + H2O = L-selenocysteinyl-tRNA(Sec) + 2 phosphate.
Identifier: GO:0098621
Synonyms: O-phospho-L-seryl-tRNA(Sec):L-selenocysteinyl-tRNA synthase; O-phosphoseryl-tRNA:selenocysteinyl-tRNA synthase; phosphoseryl-selenocysteinyl-tRNA selenium transferase activity; SepSecS
Parent terms: is a selenotransferase activity; is a catalytic activity, acting on a tRNA
